Organism: Macaca mulatta
Source: Gene Ontology annotations
Aspect: biological process
Evidence codes: IEA electronic annotation

Genes annotated directly (1):
- CD74 (CD74 molecule): involved in, IEA

Further genes annotated to more specific terms (14):
- ALOX5AP (arachidonate 5-lipoxygenase activating protein)
- CDADC1 (cytidine and dCMP deaminase domain containing 1)
- CLYBL (citramalyl-CoA lyase)
- ITLN1 (intelectin 1)
- MLKL (mixed lineage kinase domain like pseudokinase)
- P2RX3 (purinergic receptor P2X 3)
- P2RX7 (purinergic receptor P2X 7)
- PNPT1 (polyribonucleotide nucleotidyltransferase 1)
- PXDN (peroxidasin)
- SCARA5 (scavenger receptor class A member 5)
- SIGMAR1 (sigma non-opioid intracellular receptor 1)
- SLC1A2 (solute carrier family 1 member 2)
- SLC1A5 (solute carrier family 1 member 5)
- STEAP4 (STEAP4 metalloreductase)

GO term: protein trimerization
The formation of a protein trimer, a macromolecular structure consisting of three noncovalently associated identical or nonidentical subunits.
Identifier: GO:0070206
Synonyms: protein trimer assembly; protein trimer biosynthesis; protein trimer biosynthetic process; protein trimer formation
Parent terms: is a protein complex oligomerization
Child terms with annotated genes: protein homotrimerization (14)
